PMC3102606__F4
Homo sapiens, Harmonizome dataset PFOCR Pathway Figure Associations 2024

Pathway context for RME modules found in glioblastoma (Pathway Figure Optical Character Recognition, )

Study: PMC3102606
Link: https://pfocr.wikipathways.org/figures/PMC3102606__F4.html
Set type: pathway
Association: protein-pathway associations extracted from figures in published literature
Measurement: association by literature curation

Genes (11):
CDKN2A TARP ERBB2 NF1 EP300 MDM2 MKI67 TP53 SERPINA3 EGFR PTEN
